PMC6157899-pgen.1007642.s019.xlsx-E2F1 Q4 Leading Edge-E2F1 Q4 216 Genes E2F1
Homo sapiens, Enrichr library Rummagene transcription factors

Study: PMC6157899
Set type: gene sets mined from supplementary tables of open-access papers
Resource: https://rummagene.com/

Genes (110):
RANBP1, WASF2, SREK1, PRKDC, RNF121, PRPF38B, ZEB2, STAG3, RBBP6, MAP3K13, KNTC1, PPP2R5E, SH3KBP1, DBR1, PPP1R9B, OSBPL7, E2F1, KPNA6, THAP11, CRLS1, HNRNPA1, DNAJC11, GPD1L, CBX3, ARID4A,
ARRB2, RPA2, UNG, E2F3, LIF, TRIM28, PRIM1, HNRNPD, PRMT1, HNRNPA1L2, CSRNP1, ZFP36L2, RHD, TUG1, RPS6KA3, PHF13, RHCE, SKP2, INTS9, SASS6, TMUB2, NUP153, STAG1, HNRNPA1L3, ATXN3,
EZH2, TRIM27, SRSF2, ITPR1, CBX5, MCM4, SLC38A2, EIF5AL1, OSBPL9, PRRC2C, TAOK3, SMC3, SNX13, HNRNPA2B1, HOXA11, IPO9, USP49, FBXO5, CDC6, ZMYM2, ID3, HR, HOXA9, CLSPN, DDX17,
ZNF513, SLBP, SRSF1, PPP1R8, SMC1A, POLE2, PCNA, PKN2, LYAR, OBI1, ZNF362, HMBOX1, RFC1, ERG, NFYC, KPNB1, SYNPO, HOXB9, EIF5A, DDX42, NRP2, HOXA7, INTS7, SMAD6, PATZ1,
HNRNPA3, BORA, TRIB1, TRMT2A, ZDHHC17, CBX4, PPP1CC, VEGFB, TREX2, STAG2
